GO term: peptide pheromone export by transmembrane transport
Species: Candida albicans SC5314
Database: Gene Ontology annotations
Description: The directed movement of a peptide pheromone across a membrane and out of a cell.
Identifier: GO:0090539
Synonyms: peptide pheromone export by membrane transport
Parent terms: is a peptide pheromone export; is a export across plasma membrane
Aspect: biological process
Evidence codes: IEA electronic annotation

Genes annotated directly (1):
- HST6 (ATP-binding cassette alpha-factor transporter): acts upstream of or within, IEA
